MP:0003960 increased lean body mass
Mus musculus, Enrichr library MGI Mammalian Phenotype 2017

Set type: genes associated with a phenotype

Genes (123):
- Mturn (maturin, neural progenitor differentiation regulator homolog (Xenopus))
- Sik1 (salt inducible kinase 1)
- Bhlhe40 (basic helix-loop-helix family, member e40)
- Dsg1a (desmoglein 1 alpha)
- Elmod1 (ELMO/CED-12 domain containing 1)
- Sertad2 (SERTA domain containing 2)
- Slc25a30 (solute carrier family 25, member 30)
- Lhfpl1 (lipoma HMGIC fusion partner-like 1)
- Slc44a1 (solute carrier family 44, member 1)
- Esrra (estrogen related receptor, alpha)
- Resp18 (regulated endocrine-specific protein 18)
- Ntrk2 (neurotrophic tyrosine kinase, receptor, type 2)
- Prdm10 (PR domain containing 10)
- Acot13 (acyl-CoA thioesterase 13)
- Pard6a (par-6 family cell polarity regulator alpha)
- Pyy (peptide YY)
- Cmtm5 (CKLF-like MARVEL transmembrane domain containing 5)
- H1f10 (H1.10 linker histone)
- Bzw2 (basic leucine zipper and W2 domains 2)
- Sirpa (signal-regulatory protein alpha)
- Bhmt (betaine-homocysteine methyltransferase)
- Gsk3a (glycogen synthase kinase 3 alpha)
- Rspo1 (R-spondin 1)
- Grb10 (growth factor receptor bound protein 10)
- Tcf7l2 (transcription factor 7 like 2, T cell specific, HMG box)
- Ap4e1 (adaptor-related protein complex AP-4, epsilon 1)
- Mchr1 (melanin-concentrating hormone receptor 1)
- Zhx3 (zinc fingers and homeoboxes 3)
- Erp44 (endoplasmic reticulum protein 44)
- Ddr2 (discoidin domain receptor family, member 2)
- Retreg3 (reticulophagy regulator family member 3)
- Pcdh18 (protocadherin 18)
- Ptchd1 (patched domain containing 1)
- Tfeb (transcription factor EB)
- THUMPD3-AS1
- Tead1 (TEA domain family member 1)
- Ogdh (oxoglutarate (alpha-ketoglutarate) dehydrogenase (lipoamide))
- Dnase1l2 (deoxyribonuclease 1-like 2)
- Ptpn11 (protein tyrosine phosphatase, non-receptor type 11)
- Mc4r (melanocortin 4 receptor)
- Mstn (myostatin)
- Entpd6 (ectonucleoside triphosphate diphosphohydrolase 6)
- Hook3 (hook microtubule tethering protein 3)
- Nrxn1 (neurexin I)
- Il12rb1 (interleukin 12 receptor, beta 1)
- Hspa5 (heat shock protein family A (Hsp70) member 5)
- Ccny (cyclin Y)
- Fbxo31 (F-box protein 31)
- Cavin1 (caveolae associated 1)
- Cspg4 (chondroitin sulfate proteoglycan 4)
- Adpgk (ADP-dependent glucokinase)
- Ror2 (receptor tyrosine kinase-like orphan receptor 2)
- Izumo1r (IZUMO1 receptor, JUNO)
- Enc1 (ectodermal-neural cortex 1)
- Cand2 (cullin associated and neddylation dissociated 2 (putative))
- Far2 (fatty acyl CoA reductase 2)
- Timm50 (translocase of inner mitochondrial membrane 50)
- Pnlip (pancreatic lipase)
- Stag3 (STAG3 cohesin complex component)
- Kif3b (kinesin family member 3B)
- Natd1 (N-acetyltransferase domain containing 1)
- Plin1 (perilipin 1)
- Fto (FTO alpha-ketoglutarate dependent dioxygenase)
- Rnf10 (ring finger protein 10)
- Mapt (microtubule-associated protein tau)
- Abcb11 (ATP-binding cassette, sub-family B member 11)
- Mx1 (MX dynamin-like GTPase 1)
- Col1a1 (collagen, type I, alpha 1)
- Bscl2 (BSCL2 lipid droplet biogenesis associated, seipin)
- Tmem79 (transmembrane protein 79)
- G0s2 (G0/G1 switch gene 2)
- Cyp20a1 (cytochrome P450, family 20, subfamily a, polypeptide 1)
- Pkp4 (plakophilin 4)
- Ssbp2 (single-stranded DNA binding protein 2)
- Dynlrb2 (dynein light chain roadblock-type 2)
- Pitx3 (paired-like homeodomain transcription factor 3)
- Afap1l2 (actin filament associated protein 1-like 2)
- Stx16 (syntaxin 16)
- Umod (uromodulin)
- Dusp26 (dual specificity phosphatase 26)
- Ydjc (YdjC homolog (bacterial))
- Ush1c (USH1 protein network component harmonin)
- Ca7 (carbonic anhydrase 7)
- H2-M5 (histocompatibility 2, M region locus 5)
- Trim29 (tripartite motif-containing 29)
- Ehmt1 (euchromatic histone methyltransferase 1)
- Gpr22 (G protein-coupled receptor 22)
- Vipr2 (vasoactive intestinal peptide receptor 2)
- Chn1 (chimerin 1)
- Klf15 (Kruppel-like transcription factor 15)
- Fgf21 (fibroblast growth factor 21)
- Gnas (GNAS complex locus)
- Rimklb (ribosomal modification protein rimK-like family member B)
- Sh3kbp1 (SH3-domain kinase binding protein 1)
- Dbn1 (drebrin 1)
- Bcat2 (branched chain aminotransferase 2, mitochondrial)
- Cbl (Cbl proto-oncogene)
- Cdc26 (cell division cycle 26)
- Xylb (xylulokinase homolog (H. influenzae))
- Pcna (proliferating cell nuclear antigen)
- Pomc (pro-opiomelanocortin-alpha)
- Snap47 (synaptosomal-associated protein, 47)
- Enam (enamelin)
- Htr1b (5-hydroxytryptamine (serotonin) receptor 1B)
- Stat1 (signal transducer and activator of transcription 1)
- Cfap69 (cilia and flagella associated protein 69)
- Prdm4 (PR domain containing 4)
- Tuft1 (tuftelin 1)
- Ndufs3 (NADH:ubiquinone oxidoreductase core subunit S3)
- Snap29 (synaptosomal-associated protein 29)
- Dscc1 (DNA replication and sister chromatid cohesion 1)
- Pbx3 (pre B cell leukemia homeobox 3)
- Epb41l5 (erythrocyte membrane protein band 4.1 like 5)
- Ceacam1 (CEA cell adhesion molecule 1)
- Elovl6 (ELOVL fatty acid elongase 6)
- Palb2 (partner and localizer of BRCA2)
- Rasa1 (RAS p21 protein activator 1)
- Slc13a5 (solute carrier family 13 (sodium-dependent citrate transporter), member 5)
- Moxd1 (monooxygenase, DBH-like 1)
- Gpr21 (G protein-coupled receptor 21)
- Sgms1 (sphingomyelin synthase 1)
- Cd14 (CD14 antigen)
- Dll1 (delta like canonical Notch ligand 1)
